Organism: Homo sapiens
Source: DisGeNET, all sources
Class: Disease or Syndrome

Score below 0.1, mostly text-mined (9):
CD19, ARR3, CASR, CXADR, PRKAR1A, SPG7, NR1I3, TRIM13, CXADRP1

Disease: B-cell aplasia
UMLS: C4552224
